Organism: Macaca mulatta
Source: Gene Ontology annotations
Aspect: cellular component
Evidence codes: IBA biological aspect of ancestor; IEA electronic annotation

Genes annotated directly (2):
- ADGB (androglobin): is active in, IBA | located in, IEA
- SEPTIN4 (septin 4): is active in, IBA

Genes annotated directly: located in, IEA (7):
- DNAH7 (dynein axonemal heavy chain 7)
- DNHD1 (dynein heavy chain domain 1)
- SEPTIN12 (septin 12)
- SEPTIN2 (septin 2)
- SEPTIN6 (septin 6)
- SEPTIN7 (septin 7)
- SLC26A8 (solute carrier family 26 member 8)

GO term: sperm annulus
The ring-like, filamentous structure located at the distal end of the midpiece of the sperm flagellum; the annulus is thought to form a diffusion barrier between the midpiece and the principal piece and serve as a stabilizing structure for tail rigidity.
Identifier: GO:0097227
Parent terms: is a cellular anatomical structure; part of sperm flagellum
